Organism: Homo sapiens
Source: ChEA3, GTEx co-expression library
Content: the 300 genes whose expression follows the factor's most closely across GTEx samples

Co-expressed genes (300):
KLC2, BSN, KIAA0513, IQSEC2, AP3B2, UNC5A, GPR162, STX1B, CRTC1, AGAP2, DNM1, DGCR5, IQSEC3, SYT3, KCNT1, ACTL6B, ADD2, STXBP1, UNC13A, ADGRL1, TMEM151B, MADD, B4GALNT1, PRR36, SPTBN4,
SAMD14, KCNQ2, AMER3, SBK1, ATP2B2, RPS6KL1, SLC12A5, MAPT, SYNGR1, CDH22, PRRT1, CACNA1B, SLC8A2, LZTS3, PDZD4, GPRIN1, FBXO41, PPP2R5B, SCAMP5, FAM241B, IGSF21, APBA2, CACNG2, RHBDL1, ABCG4,
MAPK8IP2, STX1A, AJM1, ATP6V0A1, CPLX2, PI4KA, OPCML, SH3GL2, AAK1, GALNT9, RTN4R, TTC7B, FAM171A2, ATP2B3, SNAP91, SV2B, HTR5A, BEGAIN, NEURL1, RIMS1, TTBK1, GDAP1L1, ADCY1, TRIM46, CALM1,
APBB1, RUNDC3A, MAPK8IP3, UNC80, ADAM11, ARK2C, SVOP, LHFPL4, PAK5, VAMP2, PELI3, SLC17A7, FBXO44, SLC6A17, AMPH, PCNX2, NOS1AP, CDH18, LINC02693, CNTNAP1, SCN2B, C14orf132, GOLGA7B, SLC6A7, YPEL4,
PHYHIP, DLG4, VPS53, NEUROD2, POU6F1, GRIPAP1, PRKCZ, PANX2, RAB15, CAMK2B, KNDC1, NMNAT2, MYPOP, GDI1, CLSTN1, GABRB2, JPH4, CNKSR2, SRGAP3, SRRM4, CDH10, ENO2, RTN1, TMEM240, FAM131A,
CELSR3, NRXN2, MAST1, ATP6V1G2, PRRT2, RASGRF1, SYN1, RPH3A, SV2A, BRSK1, SNCB, STXBP5L, DISP2, CEND1, CELF4, TMEM59L, DLGAP1, UNC79, RNF112, TRIM9, CLVS2, GSK3A, PDZD7, AGAP3, AMIGO1,
LRRC4, REEP2, KCNA2, SYP, ARHGAP44, KIFC2, SNAP25, CAMKK1, PTPRR, NDRG3, CA10, NYAP1, DOC2A, CPNE9, PACSIN1, KCNC1, PCLO, FAM131B, EIF4E1B, GABBR2, CLIP3, RBFOX3, GRIN1, RAB3A, KIF3C,
SULT4A1, SEPTIN3, GABRA1, KCNJ9, GABRD, CRMP1, GNG3, CELF3, PRRT3, CLSTN3, KLC1, CDK5R1, KRTAP5-AS1, MYT1L, FSD1, LINC01963, ELAVL3, PPP1R3F, PARD6A, TTC9B, RIPPLY2, HPCAL4, DGKZ, MAPRE3, KCNA1,
ATP8A2, NEURL4, CCDC177, ADGRB3, NPTX1, KCTD2, ZFYVE28, DIRAS2, DENND6B, CA11, CHRNB2, MIR600HG, HECW1, CPT1C, NDUFA6-DT, RIT2, RNFT2, KIAA1549L, HTR5A-AS1, TMEM229B, SLC25A22, SPOCK2, PPIP5K1, IGLON5, MYO5A,
DAGLA, GPR61, ARHGDIG, MAGEE2, NDRG4, GRM1, PAK1, BRSK2, DOCK3, PPP1R9B, PGBD5, BEND6, HPCAL1, MAPK9, GRIK2, OLFM3, GRIA4, FRS3, SSTR4, JPH3, C2CD2L, CYFIP2, ABHD8, RABL6, CCDC184,
TCEAL6, BRICD5, ANK2, MAP3K10, RGS7, PWAR6, ACAP3, CACNG7, INPP4A, STMN3, BRINP1, TBC1D24, CAMKK2, KRT222, SYNJ1, KCNAB3, XKR7, MMP24, TMEM145, SNPH, NDST3, PCDHA5, RIMS3, SCN2A, BTBD8,
KCTD8, KIAA0319, R3HDM1, GPR158, LRFN2, CARMIL3, SEZ6L2, MICAL2, LINC01750, PPM1H, CASKIN1, MIR124-2HG, KLHL22, TMEM132E, FGF17, UBAP1L, ACSL6, SLC35F3, ADAM22, SRRM3, GPR137C, FAM234B, MLLT11, PABPC1L2A, SYT4

Transcription factor: CAMTA2 (calmodulin binding transcription activator 2)
